Organism: Xenopus tropicalis
Source: Alliance of Genome Resources disease annotations
Evidence codes: IEA electronic annotation

Associated genes (1):
- sag (S-antigen visual arrestin): implicated via orthology, IEA based on SAG (Hsa)

Further genes annotated to more specific terms (15):
cabp4, cacna1f, gnat1, gnb3, gpr179, grk1, grm8l, gucy2d, lrit3, nyx, pde6b, rho, slc24a1, trpm1, trpv3

Disease: hereditary night blindness
Identifier: DOID:8498
Synonyms: congenital night blindness; Oguchi's disease; Oguchi disease; Stationary night blindness, Oguchi type
Parent terms: is a night blindness; is a Hereditary Eye Diseases
Child terms with annotated genes: congenital stationary night blindness (16)
